Relations of Homo sapiens TMED10 in curated interaction databases, through Pathway Commons

TMED10 interacts with ALDH3A2 (BioGRID) [PMID 35271311]; APH1A (HPRD) [PMID 16641999]; APOO (BioGRID) [PMID 32877691]; APP (IntAct) [PMID 32814053]; ARCN1 (IntAct/BioGRID) [PMID 9472029, 9751720]; ARF1 (HPRD) [PMID 11726511]; ARFRP1 (BioGRID) [PMID 35271311]; ARHGAP19 (BioGRID) [PMID 35271311]; ASB8 (BioGRID) [PMID 24337577]; ASPH (BioGRID) [PMID 35271311]; ATF2 (IntAct/BioGRID) [PMID 22304920]; ATP2C1 (BioGRID) [PMID 35271311]; AURKA (BioGRID) [PMID 32989298]; B2M (IntAct) [PMID 28169297]; B4GAT1 (BioGRID) [PMID 35271311]; BAP1 (BioGRID) [PMID 35446349]; BCAR3 (IntAct) [PMID 17353931]; BLZF1 (BioGRID) [PMID 33961781, 35271311]; BRI3BP (BioGRID) [PMID 33961781]; CALR3 (BioGRID) [PMID 31056421, 34079125]; CALU (BioGRID) [PMID 34079125]; CANX (BioGRID) [PMID 35271311]; CASP9 (IntAct) [PMID 23434013]; CAV1 (IntAct) [PMID 20427317]; CAVIN1 (BioGRID) [PMID 22939629].
TMED10 interacts with CD274 (BioGRID) [PMID 32941674]; CD59 (IntAct) [PMID 20427317]; CDC42 (BioGRID) [PMID 31478661]; CDK2 (BioGRID) [PMID 21319273]; CDK5RAP3 (BioGRID) [PMID 33961781, 35271311]; CDKN2AIP (IntAct/BioGRID) [PMID 26496610]; CFTR (IntAct) [PMID 29924966, 36012204]; CHST8 (BioGRID) [PMID 33961781]; CISD2 (BioGRID) [PMID 35271311]; CNR2 (IntAct/BioGRID) [PMID 31616248]; COPA (IntAct/BioGRID) [PMID 9472029, 9751720, 35271311]; COPB1 (IntAct/BioGRID) [PMID 9472029, 9751720]; COPB2 (IntAct/BioGRID) [PMID 9472029, 9751720]; COPE (BioGRID) [PMID 9751720]; COPG1 (IntAct/BioGRID) [PMID 9472029, 9751720, 11056392]; COPG2 (BioGRID) [PMID 11056392]; COPZ1 (BioGRID) [PMID 9472029, 9751720]; COX15 (IntAct/BioGRID) [PMID 29128334]; CST1 (BioGRID) [PMID 36369321]; CTBP1 (IntAct) [PMID 31041561]; CTSB (BioGRID) [PMID 34709727]; CTSS (BioGRID) [PMID 34709727]; CYB5A (BioGRID) [PMID 35271311]; CYB5R3 (BioGRID) [PMID 31536960, 35271311]; CYBA (BioGRID) [PMID 33961781].
TMED10 interacts with CYC1 (BioGRID) [PMID 33961781]; CYP20A1 (BioGRID) [PMID 35271311]; DDRGK1 (BioGRID) [PMID 32807901, 35271311]; DHODH (BioGRID) [PMID 21988832]; DNAJB11 (BioGRID) [PMID 33957083]; DNAJB12 (BioGRID) [PMID 35271311]; DNAJC30 (BioGRID) [PMID 33957083]; DPM1 (BioGRID) [PMID 35271311]; DUSP26 (BioGRID) [PMID 28675297]; DUSP6 (IntAct/BioGRID) [PMID 31980649]; E2F1 (BIND) [PMID 12808131]; EGLN3 (BioGRID) [PMID 26972000]; EIF3C (BioGRID) [PMID 22939629]; EMC1 (BioGRID) [PMID 33961781]; EMC2 (BioGRID) [PMID 27342126]; EMC7 (BioGRID) [PMID 26186194, 33961781]; EMC8 (BioGRID) [PMID 35271311]; EMD (BioGRID) [PMID 35271311]; EPHA8 (IntAct/BioGRID) [PMID 35384245]; EPHX1 (BioGRID) [PMID 26344197]; ESR1 (IntAct/BioGRID) [PMID 31527615, 33731348]; ESR2 (BioGRID) [PMID 29509190]; EZH2 (BioGRID) [PMID 36517590]; F2RL1 (IntAct) [PMID 21219331]; FAF2 (BioGRID) [PMID 35271311].
TMED10 interacts with FAM3C (BioGRID) [PMID 35271311]; FANCD2 (BioGRID) [PMID 31180492]; FARP1 (HPRD) [PMID 16169070]; FBXO6 (BioGRID) [PMID 22268729, 32409323]; FBXO7 (BioGRID) [PMID 27503909]; FGF3 (IntAct/BioGRID) [PMID 28514442]; FGFRL1 (BioGRID) [PMID 33961781]; FSCN1 (BioGRID) [PMID 31298480]; FTSJ1 (IntAct) [PMID 17353931]; FZR1 (BioGRID) [PMID 33306668]; GABARAPL1 (IntAct) [PMID 20562859]; GALNT2 (BioGRID) [PMID 35271311]; GATA4 (BioGRID) [PMID 35182466]; GLT8D1 (BioGRID) [PMID 35271311]; GNG5 (BioGRID) [PMID 35271311]; GOLGB1 (IntAct/BioGRID) [PMID 26186194, 28514442, 33961781]; GOLM2 (BioGRID) [PMID 35271311]; GORASP1 (HPRD) [PMID 11739402]; GORASP2 (BioGRID) [PMID 11739402, 35271311]; GPC4 (BioGRID) [PMID 35271311]; GPX8 (BioGRID) [PMID 35271311]; GSTK1 (IntAct) [PMID 17353931]; GTF3C1 (HPRD) [PMID 16169070]; HACD3 (BioGRID) [PMID 35271311]; HADHB (BioGRID) [PMID 31536960].
TMED10 interacts with HERC5 (BioGRID) [PMID 33961781]; HNF1A (BIND) [PMID 14988562]; HNF4A (BIND) [PMID 14988562]; HS2ST1 (BioGRID) [PMID 35271311]; HSD17B10 (IntAct/BioGRID) [PMID 29128334]; HSPA13 (BioGRID) [PMID 33957083]; HSPA5 (BioGRID) [PMID 36042349]; HSPA8 (BioGRID) [PMID 32687490]; ITFG1 (BioGRID) [PMID 25437307]; ITM2C (BioGRID) [PMID 35271311]; JAGN1 (BioGRID) [PMID 35271311]; JPH1 (BioGRID) [PMID 35271311]; JPH3 (IntAct) [PMID 32814053]; JTB (BioGRID) [PMID 35271311]; JUN (IntAct) [PMID 25609649]; KCNK3 (IntAct) [PMID 36012204]; KCTD12 (BioGRID) [PMID 28869606]; KIF14 (BioGRID) [PMID 31586073]; KLF16 (IntAct/BioGRID) [PMID 35140242]; KLF8 (IntAct/BioGRID) [PMID 35140242]; KPNA5 (IntAct) [PMID 25158218]; LBR (BioGRID) [PMID 35271311]; LEMD3 (BioGRID) [PMID 35271311]; LGALS9 (BioGRID) [PMID 31995728]; LHX1 (IntAct/BioGRID) [PMID 35140242].
TMED10 interacts with LHX6 (IntAct/BioGRID) [PMID 35140242]; LIPG (IntAct/BioGRID) [PMID 28514442, 33961781]; LMAN1 (BioGRID) [PMID 26344197]; LMAN2 (BioGRID) [PMID 26344197]; LMAN2L (BioGRID) [PMID 35271311]; LMBR1L (BioGRID) [PMID 31073040]; LNX1 (BioGRID) [PMID 29121065]; LRRC59 (BioGRID) [PMID 34079125, 35271311]; LYSET (BioGRID) [PMID 35271311]; MACO1 (BioGRID) [PMID 35271311]; MAN1A1 (BioGRID) [PMID 35271311]; MAN1A2 (BioGRID) [PMID 35271311]; MAPT (IntAct) [PMID 35063084]; MAX (BIND) [PMID 12808131]; MGST1 (BioGRID) [PMID 31536960]; MIF (BioGRID) [PMID 35271311]; MOSPD1 (BioGRID) [PMID 35271311]; MSN (BioGRID) [PMID 35271311]; MYBBP1A (BioGRID) [PMID 35271311]; MYC (BIND) [PMID 12808131]; NAGLU (BioGRID) [PMID 26344197]; NCSTN (IntAct/HPRD) [PMID 16641999]; NIT2 (BioGRID) [PMID 22939629]; NKX2-5 (IntAct/BioGRID) [PMID 35140242]; NOD2 (IntAct/BioGRID) [PMID 30833792].
TMED10 interacts with NOLC1 (BioGRID) [PMID 35271311]; NPSR1 (IntAct/BioGRID) [PMID 28298427]; NR2C2 (BioGRID) [PMID 30463901]; NSUN4 (BioGRID) [PMID 35271311]; OCRL (IntAct) [PMID 25107275]; OSBPL8 (BioGRID) [PMID 35271311]; OSBPL9 (BioGRID) [PMID 35271311]; OTUB1 (IntAct) [PMID 26752685]; PA2G4 (BioGRID) [PMID 35271311]; PARP16 (BioGRID) [PMID 35271311]; PDHA1 (IntAct/BioGRID) [PMID 29128334]; PDIA4 (BioGRID) [PMID 34079125]; PGAP4 (BioGRID) [PMID 33961781]; PGRMC1 (BioGRID) [PMID 35271311]; PIGG (BioGRID) [PMID 35271311]; PIGK (BioGRID) [PMID 35271311]; PIGS (BioGRID) [PMID 35271311]; PLEKHA4 (BioGRID) [PMID 31091453]; PMAIP1 (BioGRID) [PMID 32913203]; POR (BioGRID) [PMID 35271311]; PRDX6 (BioGRID) [PMID 22939629]; PREB (BioGRID) [PMID 35271311]; PSEN1 (IntAct/BioGRID) [PMID 16641999, 25959826]; PSENEN (IntAct/HPRD) [PMID 16641999]; PTBP3 (IntAct) [PMID 22575643].
TMED10 interacts with PTPN2 (IntAct/BioGRID) [PMID 16595549]; PTPRO (BioGRID) [PMID 27432908]; QPCTL (BioGRID) [PMID 35271311]; RAB10 (BioGRID) [PMID 35271311]; RAB11B (BioGRID) [PMID 35271311]; RAB14 (BioGRID) [PMID 35271311]; RAB1A (BioGRID) [PMID 35271311]; RAB29 (BioGRID) [PMID 35271311]; RAB2A (BioGRID) [PMID 35271311]; RAB2B (BioGRID) [PMID 35271311]; RAB3A (BioGRID) [PMID 35271311]; RAB5C (IntAct/BioGRID) [PMID 26496610, 35271311]; RAB5IF (BioGRID) [PMID 35271311]; RABL3 (BioGRID) [PMID 35271311]; RB1CC1 (BioGRID) [PMID 34226595]; RECQL4 (BioGRID) [PMID 29229926]; RNF2 (BioGRID) [PMID 24457600]; RNF4 (BioGRID) [PMID 29180619]; RNF43 (BioGRID) [PMID 35676246]; RYK (BioGRID) [PMID 21875946]; S100A16 (BioGRID) [PMID 22939629]; SAR1B (BioGRID) [PMID 35271311]; SCFD1 (BioGRID) [PMID 35271311]; SCYL1 (BioGRID) [PMID 35271311]; SDHA (IntAct/BioGRID) [PMID 29128334].
TMED10 interacts with SEC22A (BioGRID) [PMID 35271311]; SEC22B (BioGRID) [PMID 22939629]; SEC23A (IntAct) [PMID 9472029]; SEC23B (BioGRID) [PMID 9472029]; SEC31A (BioGRID) [PMID 35271311]; SEC61B (BioGRID) [PMID 34079125, 35271311]; SEC62 (BioGRID) [PMID 33961781]; SELENOI (BioGRID) [PMID 35271311]; SLC12A2 (BioGRID) [PMID 35271311]; SLC13A1 (BioGRID) [PMID 18407958]; SLC15A3 (IntAct/BioGRID) [PMID 30833792]; SLC30A5 (BioGRID) [PMID 33961781, 35271311]; SLC30A6 (BioGRID) [PMID 35271311]; SOX2 (BioGRID) [PMID 34732716]; SPPL3 (BioGRID) [PMID 35271311]; SRPRB (BioGRID) [PMID 35271311]; SSR1 (BioGRID) [PMID 35271311]; SSR4 (BioGRID) [PMID 35271311]; STEAP3 (BioGRID) [PMID 35271311]; SURF4 (IntAct/BioGRID) [PMID 18287528, 35271311]; SYNE3 (BioGRID) [PMID 34079125]; TAF1 (BIND) [PMID 12808131]; TCTN1 (IntAct/BioGRID) [PMID 26638075]; TECR (BioGRID) [PMID 35271311]; TGFA (HPRD) [PMID 11739402].
TMED10 interacts with TGOLN2 (BioGRID) [PMID 35696571]; TIMP3 (BioGRID) [PMID 35271311]; TMCO1 (BioGRID) [PMID 35271311]; TMED1 (IntAct/BioGRID) [PMID 26186194, 28514442, 33961781, 35271311]; TMED2 (IntAct/BioGRID/HPRD) [PMID 10214941, 10359607, 12237308, 16641999, 18287528, 20427317 and 4 more]; TMED3 (IntAct/BioGRID) [PMID 26186194, 26344197, 28514442, 33961781, 35271311]; TMED4 (IntAct/BioGRID) [PMID 26186194, 26344197, 28514442, 33961781, 35271311]; TMED5 (BioGRID) [PMID 26186194, 33961781, 35271311]; TMED7 (IntAct/BioGRID) [PMID 10359607, 12237308, 18287528, 26186194, 28514442, 33961781 and 1 more]; TMED9 (IntAct/BioGRID) [PMID 9472029, 10359607, 18287528, 22939629, 26344197, 33961781 and 1 more]; TMEM106B (BioGRID) [PMID 33545068]; TMEM245 (BioGRID) [PMID 33961781]; TMEM41B (BioGRID) [PMID 30352685]; TMPO (BioGRID) [PMID 35271311]; TMT1A (BioGRID) [PMID 35271311]; TMX1 (BioGRID) [PMID 35271311]; TMX3 (BioGRID) [PMID 35271311]; TPT1 (BioGRID) [PMID 28846114]; TRAF6 (IntAct) [PMID 17353931]; TRIM25 (BioGRID) [PMID 29117863]; TRIM37 (BioGRID) [PMID 33194618]; TRIM67 (BioGRID) [PMID 36215168]; UBIAD1 (BioGRID) [PMID 35271311]; UBL4A (BioGRID) [PMID 23246001]; UFL1 (BioGRID) [PMID 32807901, 35271311].
TMED10 interacts with UGT2B7 (IntAct) [PMID 24366439]; UQCR10 (BioGRID) [PMID 33961781]; VAMP2 (BioGRID) [PMID 22939629]; VAMP5 (IntAct/BioGRID) [PMID 30833792]; VAPA (BioGRID) [PMID 35271311]; VAPB (BioGRID) [PMID 35271311]; VCP (BioGRID) [PMID 23383273, 35562734]; VHL (IntAct) [PMID 17353931]; VIRMA (BioGRID) [PMID 29507755]; VMA21 (BioGRID) [PMID 35271311]; WLS (BioGRID) [PMID 35271311]; XXYLT1 (BioGRID) [PMID 35271311]; YIF1A (BioGRID) [PMID 35271311]; ZDHHC3 (BioGRID) [PMID 35271311]; ZRANB1 (BioGRID) [PMID 35944360].
TMED10 is in a complex with APH1A (CORUM) [PMID 16641999]; NCSTN (CORUM) [PMID 16641999]; PSEN1 (CORUM) [PMID 16641999]; PSENEN (CORUM) [PMID 16641999].